# Caspase complex

Organism: Homo sapiens
Source: Enrichr library Jensen COMPARTMENTS
Set type: proteins located in a subcellular compartment
Resource: http://compartments.jensenlab.org/

Genes (365):
AATF, ABCG2, ABL1, ACIN1, AIFM1, AIFM2, AIM2, AKT1, AMBRA1, ANO6, ANP32A, ANP32B, ANXA5, APAF1, APCDD1, API5, APLP2, APP, ARHGDIB, ATF3, ATF4, ATF6, ATG12, ATG3, ATG4A,
ATG4D, ATG5, ATG7, ATM, ATN1, ATP11C, B3GALT2, BAG1, BAG3, BAK1, BANF1, BAX, BBC3, BCAP31, BCAR1, BCL10, BCL2, BCL2A1, BCL2L1, BCL2L11, BCL2L12, BCL2L2, BCL2L2-PABPN1, BDNF, BECN1,
BID, BIK, BIRC2, BIRC3, BIRC5, BIRC6, BIRC7, BIRC8, BMF, BNIP3, BNIP3L, BOC, BOK, CA4, CABIN1, CALR, CARD10, CARD11, CARD14, CARD17P, CARD18, CARD8, CARD9, CASC3, CASP1,
CASP10, CASP12, CASP14, CASP2, CASP3, CASP4, CASP5, CASP6, CASP7, CASP8, CASP9, CAT, CCNB1, CCND1, CCND3, CD34, CD4, CD40, CD40LG, CD59, CD8A, CDC20B, CDC25C, CDH1, CDK1,
CDK2, CDK4, CDK6, CDKN1A, CDKN1B, CDKN2A, CFL1, CFLAR, CHEK1, CHEK2, CHUK, CRADD, CSF2, CTNNB1, CTRL, CTSB, CTSD, CTSS, CXCL8, CYCS, CYP2E1, CYP51A1, DAXX, DDIT3, DEDD,
DEFB104A, DEFB104B, DFFA, DFFB, DHX58, DIABLO, DIDO1, DLX4, DNAJB7, DNM1L, DNTT, DSCAM-AS1, EFNA4-EFNA3, EGFR, EIF2AK3, EIF4EBP1, EIF4G1, EIF4G2, ENDOG, ERBB2, ESPL1, FABP9, FADD, FAIM, FAIM2,
FAM215A, FAS, FASLG, FGF2, FIS1, FOXM1, FOXO3, GADD45A, GDNF, GNLY, GOLGA3, GSDMA, GSDMD, GSN, GZMA, GZMB, GZMK, H2AX, HAX1, HMGB1, HMOX1, HOOK1, HSA-MIR-23A-3P, HSA-MIR-585-3P, HSP90AA1,
HSP90B1, HSPA1A, HSPA4, HSPA5, HSPB1, HSPB2-C11orf52, HSPB3, HTRA2, HTT, ICAM1, IFIH1, IFNA1, IFNB1, IFNG, IFT43, IGF1, IGF1R, IKBKB, IKBKG, IL18, IL1B, IL1R1, IL2, IL24, IL3,
IL32, IL6, INS, IRF3, JUN, KCNJ11, KCNJ6, KLHL10, KRT18, LDB3, LMNB1, MALT1, MAP1LC3A, MAP1LC3B, MAP2K7, MAP3K5, MAPK1, MAPK14, MAPK3, MAPK8, MAPK9, MAPT, MAU2, MAVS, MCL1,
MDM2, MEFV, MINDY3, MIR7-3HG, MLKL, MMP2, MMP9, MRPL41, MTOR, MTRNR2L4, MYC, MYD88, NAIP, NFE2L2, NFKB1, NFKBIA, NGDN, NGF, NGFR, NIT1, NLRC4, NLRC5, NLRP1, NLRP3, NLRP6,
NOD1, NOD2, NOL3, NOS2, NOTCH1, NR4A1, NUMA1, OSCP1, P2RX7, PANX1, PARP1, PAWR, PCSK1, PEA15, PHF1, PIDD1, PLSCR2, PMAIP1, POLM, PPARG, PPIF, PSEN1, PSEN2, PSMB9, PTEN,
PTGS2, PTK2, PTPA, PTRH2, PXN, PYCARD, REL, RELA, RHOA, RIGI, RIPK1, RIPK2, RIPK3, RNASEL, ROCK1, RPS6KB1, RSBN1, RTL10, SAT1, SCAF11, SET, SFN, SGCB, SIGLEC8, SIRT1,
SIVA1, SLC17A2, SLC25A26, SMPD2, SNCA, SOD2, SP1, SPICE1, SPTAN1, SQSTM1, SRC, SRPK2, STAT1, STAT3, STYK1, TARDBP, TCHP, TECR, TFPI2, TGFB1, TLR2, TLR3, TLR4, TMEM123, TMEM59,
TMEM59L, TNF, TNFAIP3, TNFRSF10A, TNFRSF10B, TNFRSF10C, TNFRSF10D, TNFRSF1A, TNFRSF1B, TNFRSF21, TNFRSF25, TNFSF10, TNFSF12, TNS1, TOP1, TP53, TRADD, TRAF1, TRAF3, TUBB4A, TXNDC9, ULK1, USP14, VDAC1, VDAC2,
VEGFA, WBP11, WDTC1, WEE1, XAF1, XBP1, XIAP, XKR4, XKR8, XKR9, XKRX, XPO1, XRCC6, ZAR1, ZNF823
